Set: regulation of long-term synaptic depression
Species: Homo sapiens
Database: Harmonizome dataset GO Biological Process Annotations 2025
Link: http://amigo.geneontology.org/amigo/term/GO:1900452
Set type: biological process
Association: gene-biological process associations from curated gene annotations
Measurement: association by literature curation

Genes (11):
- ADCY8 (adenylate cyclase 8)
- AGER (advanced glycosylation end-product specific receptor)
- ARC (activity regulated cytoskeleton associated protein)
- CBLN1 (cerebellin 1 precursor)
- FMR1 (fragile X messenger ribonucleoprotein 1)
- GRID2 (glutamate ionotropic receptor delta type subunit 2)
- KCNB1 (potassium voltage-gated channel subfamily B member 1)
- LILRB2 (leukocyte immunoglobulin like receptor B2)
- MAPT (microtubule associated protein tau)
- PENK (proenkephalin)
- SHANK3 (SH3 and multiple ankyrin repeat domains 3)
